Organism: Homo sapiens
Source: ChEA3 tissue library, endocrine glands
Content: genes co-expressed with the factor in samples of this tissue

Co-expressed genes (300):
WNT10B, ZNF488, ZIC2, RP11-381E24.1, NYX, NCAPD2, BCO1, GBX2, MKI67, TAS2R2, SLC7A5, RP11-564D11.3, NKX2-5, RHBDL3, SNX18P7, IRAK1, B4GALNT1, KRT81, GPR45, TCF19, SLC17A3, DHX9, NOLC1, SKA3, CEP55,
SHCBP1, MCM4, PAX2, COTL1, AC013444.1, BTBD16, ZWINT, ANLN, LY6K, WWTR1, PKN3, GALNT14, SERTAD4, HSP90AA1, MYBL2, LMNB2, CTB-60B18.15, MYH16, NUP188, PTDSS1, JPT2, MGAT5B, BOP1, RAD54B, GNRHR2P1,
NUCLEOLIN, TM4SF19-DYNLT2B, NCEH1, HNF1B, RP13-685P2.7, ACTL8, CNN2P1, MCM6, DHFRP1, PSMD2, S1PR5, TUBB, CCT3, NPM1, SLCO1B1, ADAMTS3, LBR, RPS2P5, POP1, FOXM1, ARHGAP11A, NCAPH, KPNB1, TM4SF18, DHFR,
ELFN2, PLEC, CIMIP2C, TUBA1C, CSE1L, TACC3, RRAS2, KIF11, PAICS, RP11-989E6.13, ENO1, TYMS, TIMELESS, RP11-356M20.1, TAF5L, AC005077.14, HSP90AB1, EIF3B, FOSL1, CES1P2, SAPCD2, RP5-903E17.2, AC125634.1, CCNA2, METAP1,
ALX4, HSPA8, BNIP3P11, NECTIN1, ALPK2, SACK1D, FEN1, LRRN4, KIF18B, PHF19, TPX2, GOLGA8UP, RAD21, SMC4, FANCI, WDR5, EPRS1, RP13-644M16.5, HDGF, TMPO, RP11-697E2.6, CDCA8, WNT7B, KIFC1, TFAP2A,
RACGAP1, FIGNL1, HAVCR1, CAD, AC005363.9, H2AC3P, MCM3, RP11-318K12.1, AC114776.1, ACTR2, PKM, APOBEC3B, PABPC1, HGH1, CHD1L, TOR4A, MCMBP, ABCA12, RP11-49I11.3, MPZL1, CGB8, NBN, ESPL1, CARM1, MSANTD3,
DNMT1, INCENP, LFNG, MTDH, ECT2, CATSPERQ, LL0XNC01-240C2.1, ERLIN1, NIBAN1, OR1F1, RP11-1166P10.1, CSPG5, UCK2, RP11-125H8.1, PSMD3, RRS1, UHRF1, TRPV4, DEK, LRRC20, GEMIN8P4, DNAAF5, RP11-40F6.1, SMC3, MTFR2,
TSPY5P, FAM81A, AIDA, IKBIP, RP13-1032I1.10, NSD2, TRNP1, IGSF23, KIF4A, AC007325.3, AC023491.1, PARP1P1, HKDC1, FOXF2, SMC1A, XRCC6, ROPN1L, PRKXP1, B3GALT5, IPO4, POLR3G, CNIH2, CHRAC1, DDX21, CCT6A,
RP13-644M16.1, RP11-49I11.2, ANKRD33B, NCAPG, ANP32B, LMNB1, PLK1, RP11-216L13.21, VARS1, ERCC2, PRKDC, KHSRP, FLNA, CACYBP, SUPT16H, DARS2, UBASH3B, FJX1, IPO5, INTS8, PCNA, HNRNPF, BTG4, CDCA7, SLC7A1,
GUCA1C, HNRNPAB, KIF14, CDCA5, CALB2, NELFB, TNFRSF11A, RP11-573D15.1, WNT5B, ARMC1, ZMYND19, DSTNP1, TOP2A, POLD1, RP1-13D10.2, RGS20, NSUN2, CH17-296N19.1, MCM2, CYP2J2, TLL2, PTGES3, FAM209B, TPM3, BCL2L2-PABPN1,
CHAMP1, RP11-125O5.2, SSRP1, KIF20A, PLK2, OR2AG2, SF3A3, S100A16, MYBL1, ACTN1, SRPK1, PSMD5, CENPF, RAD51AP1, AC108463.2, REXO4, PSRC1, TRBV12-4, C12orf75, SERBP1, DSCC1, HJURP, NEK6, SH3KBP1, C11orf16,
EHD1, MRPL15, UGT2B7, MCIDAS, KIF23, XRCC5, CPNE7, SCRIB, CIZ1, SYNCRIP, TEDC2, S100A3, MARVELD1, RCC2, VANGL1, RP11-109N23.6, LOXL2, SLCO1B7, RP11-603B24.2, FAM120A, ARL4C, EIF5A, MAPKAP1, CPNE3, SLC35F3

Transcription factor: TFDP1 (transcription factor Dp-1)
